calmodulin-activated 3',5'-cyclic-GMP phosphodiesterase activity
Rattus norvegicus, Gene Ontology annotations

Catalysis of the reactions: nucleoside 3',5'-cyclic GMP + H2O = GMP + H+; this activity is activated by binding to calcium-bound calmodulin.

Identifier: GO:0048101
Synonyms: calcium- and calmodulin-regulated cGMP-specific phosphodiesterase activity; calcium- and calmodulin-regulated cyclic-GMP phosphodiesterase activity; calcium/calmodulin-regulated cGMP-specific phosphodiesterase activity
Parent terms: is a 3',5'-cyclic-GMP phosphodiesterase activity
Aspect: molecular function
Evidence codes: IDA direct assay; IEA electronic annotation; IMP mutant phenotype; ISO sequence orthology

Genes annotated directly (2):
- Pde1c (phosphodiesterase 1C): enables, IDA PMID:7568196
- Pde1a (phosphodiesterase 1A): enables, IMP PMID:16514069; IEA; ISO
